Organism: Gallus gallus
Source: Gene Ontology annotations
Aspect: molecular function
Evidence codes: IEA electronic annotation

Genes annotated directly (1):
- AGXT (alanine-glyoxylate aminotransferase): enables, IEA

Further genes annotated to more specific terms (3):
AGXT2, GPT2, MGAT4A

GO term: L-alanine:oxo-acid transaminase activity
Catalysis of the reaction: L-alanine + a 2-oxocarboxylate = an L-alpha-amino acid + pyruvate.
Identifier: GO:0047635
Synonyms: alanine-oxo-acid aminotransferase activity
Parent terms: is a amino acid transaminase activity
Child terms with annotated genes: L-alanine:2-oxoglutarate transaminase activity (1); L-serine:pyruvate transaminase activity (1); L-alanine:glyoxylate transaminase activity (3)
